Organism: Drosophila melanogaster
Source: FlyBase phenotype annotations (phenotypic class, or the anatomical structure affected)

Genes whose perturbation gives this phenotype (61):
- trc (tricornered): trc<S066917a> PMID:15975907
- sn (singed): sn<3> PMID:16933974
- pan (pangolin): pan<2> (ectopic) PMID:17611224
- SoxN (SoxNeuro): SoxN<U6-35> PMID:17611224; SoxN<GA1192> PMID:17611224
- hry (hairy): hry<i22> PMID:3955654
- Abd-B (Abdominal B): Abd-B<iab8-rv10> (somatic clone) PMID:16453854; Abd-B<297> (somatic clone) PMID:16453854; Abd-B<S11> (somatic clone) PMID:16453854; 10 more
- nmo (nemo): nmo<adk1> (germline clone, maternal effect) PMID:12385750
- eve (even skipped): eve<2R-226-8> (ectopic)
- sgg (shaggy): sgg<M11> (germline clone, rescuable maternal effect) PMID:12636921
- raw (raw): raw<1> PMID:10502112
- ttv (tout-velu): ttv<00681b> (germline clone, maternal effect) PMID:12586063; ttv<02055> (ectopic, germline clone, rescuable maternal effect) PMID:15056609
- rib (ribbon): rib<1> PMID:10502112; rib<2> PMID:11532922
- tyn (trynity): tyn<PG38> PMID:20152178
- dl (dorsal): dl<1> PMID:9570779
- lgs (legless): lgs<20F> (ectopic) PMID:15294866
- Antp::Scr: Antp::Scr<AmSC.hs.Tag:MYC> (ectopic, heat sensitive) PMID:7900989; Antp::Scr<K17.hs> (ectopic) PMID:8101003; Antp::Scr<K26.hs> (ectopic) PMID:8101003
- sha (shavenoid): sha<1>; sha<1> PMID:16933974
- osa (osa): osa<3R-68-33> (ectopic, germline clone, maternal effect); osa<3R-51-26> (ectopic, germline clone, maternal effect); osa<3R-190-29> (ectopic, germline clone, maternal effect); 2 more
- Ser (Serrate): Ser<rev5-5> PMID:2125287
- l(2)gl (lethal (2) giant larvae): l(2)gl<4> (germline clone) PMID:20736316; l(2)gl<4> (maternal effect) PMID:20736316
- dsh (dishevelled): dsh<3> (germline clone) PMID:20736316; dsh<3> PMID:20736316; dsh<3> PMID:21772251
- zye (zye): zye<EY05938> PMID:20152178
- hh (hedgehog): hh<AC> (ectopic) PMID:14602684
- Apc2 (Adenomatous polyposis coli 2): Apc2<ΔS> (heat sensitive) PMID:10491393; Apc2<ΔS> (heat sensitive); Apc2<d40>
- mats (mob as tumor suppressor): mats<e03077> PMID:15975907
- arr (arrow): arr<unspecified> PMID:11029006
- dally (division abnormally delayed): dally<hs.PJ> PMID:10421371
- blot (bloated tubules): blot<01658> PMID:10433833; blot<M55> PMID:10433833
- m (miniature): m<1> PMID:22219350; m<1> PMID:16933974; m<1> PMID:20152178
- Taldo (Transaldolase): tal<unspecified> PMID:17439302
- tum (tumbleweed): tum<DH15> PMID:15695356; tum<AR2> PMID:15695356
- mmy (mummy): mmy<IK63> PMID:21199819
- wol (wollknaeuel): wol<1> (germline clone) PMID:21199819; wol<e04276> (germline clone) PMID:21199819
- sog (short gastrulation): sog<Y506> PMID:22745309
- disp (dispatched): disp<S037707> (germline clone, maternal effect) PMID:12586063
- nyo (nyobe): nyo<Δ33> PMID:20152178
- Antp (Antennapedia): Antp<hs.PZ> (ectopic, heat sensitive) PMID:7900989
- WASp (WASp): WASp<3> PMID:16933974
- aop (anterior open): aop<unspecified> (ectopic) PMID:9428420
- hzg (herzog): hzg<P69> (parental effect) PMID:31491385; hzg<C91> (parental effect) PMID:31491385
- ci (cubitus interruptus): ci<94> (ectopic) PMID:11784100
- wg (wingless): wg<l-12> (ectopic) PMID:15695356; wg<l-17> PMID:22219350; wg<l-17> PMID:10491393; 11 more
- smo (smoothened): smo<2> (germline clone, increased number) PMID:11572781
- Klp64D (Kinesin-like protein at 64D): Klp64D<k1> (ectopic) PMID:25063455
- dpp (decapentaplegic): dpp<hr4> PMID:22745309
- trd (tridenticle): trd<1>
- arm (armadillo): arm<F1α> (germline clone) PMID:15024404; arm<2> (ectopic, germline clone) PMID:15024404; arm<3> PMID:10924470; 1 more
- f (forked): f<36a> PMID:16933974
- jbug (jitterbug): jbug<20> (embryonic stage 16) PMID:34173831; jbug<30> (decreased number, embryonic stage 16) PMID:34173831; jbug<20> (decreased number, embryonic stage 16) PMID:34173831
- Sec24CD (Secretory 24CD): Sec24CD<1> PMID:20520821; Sec24CD<IP> PMID:20520821
- Hakai (hakai): Hakai<1> (germline clone) PMID:19682089
- ApepP (Aminopeptidase P): ApepP<EY02585> (late embryonic stage) PMID:27287809; ApepP<MI01970> (late embryonic stage) PMID:27287809
- ich (ichor): ich<206> (embryonic stage) PMID:29309404; ich<543> (embryonic stage) PMID:29309404
- gny (garnysstan): gny<f04215> (germline clone) PMID:21199819
- Sec23 (Secretory 23): Sec23<9G> PMID:20520821; Sec23<CK> PMID:20520821
- ptc (patched): ptc<ptcII> (germline clone) PMID:11572781
- zip (zipper): zip<1> PMID:16890930
- ovo (ovo): ovo<svb-2> (ectopic) PMID:10421370; ovo<svb-2> PMID:10866835
- Syx1A (Syntaxin 1A): Syx1A<H3-N> PMID:10433270; Syx1A<Δ229> PMID:10433270
- fng (fringe): fng<80> (ectopic) PMID:16125166; fng<13> (ectopic) PMID:16125166; fng<13> (ectopic) PMID:16890930
- pygo (pygopus): pygo<S123> (ectopic, germline clone, rescuable maternal effect) PMID:14612447; pygo<S28> (ectopic) PMID:15043810

Further genes annotated to more specific terms (2):
lbe, lbl

Phenotype: denticle
A small tooth on the surface of the body.
Identifier: FBbt:00005200
Parent terms: is a cuticular specialization; part of embryonic/larval cuticle
Child terms with annotated genes: dorsal denticle (5)
